Organism: Homo sapiens
Source: Enrichr library Azimuth 2023
Set type: marker genes of a cell type
Resource: https://azimuth.hubmapconsortium.org/

Genes (9):
- ARPP21 (cAMP regulated phosphoprotein 21)
- CD1B (CD1b molecule)
- CD1E (CD1e molecule)
- DNTT (DNA nucleotidylexotransferase)
- ELOVL4 (ELOVL fatty acid elongase 4)
- PTCRA (pre T cell antigen receptor alpha)
- RAG1 (recombination activating 1)
- RAG2 (recombination activating 2)
- UGT3A2 (UDP glycosyltransferase family 3 member A2)

Gene set: Tonsil-L2-preT
